microtubule cytoskeleton organization involved in mitosis (GO:1902850)
Caenorhabditis elegans, WormEnrichr library GO Biological Process 2018

Set type: genes annotated to a Gene Ontology biological process

Genes (30):
saps-1 cls-3 csn-3 cls-2 zyg-8 pph-6 let-92 par-3 rsa-2 air-2 klp-19 cdc-42 tac-1 him-10 atx-2 rsa-1 tbg-1 lin-5 air-1 spd-1 plk-1 mes-1 pab-1 let-711 hcp-3
dnc-2 cls-1 ZK1127.4 par-6 dcn-1
